Factor: Myo1c (myosin IC)
Species: Mus musculus
Database: ChIP-Atlas target genes
Method: ChIP-seq peaks within 1 kb of the transcription start site, averaged over public experiments; at most 1,000 genes are listed

Genes ranked by mean peak score (6):
- Asmt (acetylserotonin O-methyltransferase)
- Rps29 (ribosomal protein S29)
- Tas2r134 (taste receptor, type 2, member 134)
- Oasl1 (2'-5' oligoadenylate synthetase-like 1)
- H2bc6 (H2B clustered histone 6)
- H1f4 (H1.4 linker histone, cluster member)
